Organism: Homo sapiens
Source: Harmonizome dataset GO Biological Process Annotations 2023
Set type: biological process
Association: gene-biological process associations from curated gene annotations
Measurement: association by literature curation

Genes (15):
ACSS1, ACSS2, ADH1A, ADH1B, ADH1C, ADH4, ADH6, ADH7, SULT1A1, SULT1A2, SULT1A3, SULT1B1, SULT1C4, SULT1E1, SULT2A1

Gene set: ethanol metabolic process
The chemical reactions and pathways involving ethanol, CH3-CH2-OH, a colorless, water-miscible, flammable liquid produced by alcoholic fermentation. (Gene Ontology, GO_0006067)
Link: http://amigo.geneontology.org/amigo/term/GO_0006067
